# 7q11 23 copy number variation syndrome

Organism: Homo sapiens
Source: Harmonizome dataset WikiPathways Pathways 2024
Set type: pathway
Association: protein-pathway associations from curated pathways
Measurement: association by literature curation

Genes (104):
- ABHD11 (abhydrolase domain containing 11)
- ACACA (acetyl-CoA carboxylase alpha)
- ACACB (acetyl-CoA carboxylase beta)
- ATF4 (activating transcription factor 4)
- ATP5F1A (ATP synthase F1 subunit alpha)
- ATP5F1B (ATP synthase F1 subunit beta)
- ATP5F1D (ATP synthase F1 subunit delta)
- ATP5F1E (ATP synthase F1 subunit epsilon)
- ATP5MC1 (ATP synthase membrane subunit c locus 1)
- ATP5MC2 (ATP synthase membrane subunit c locus 2)
- ATP5MC3 (ATP synthase membrane subunit c locus 3)
- ATP5PB (ATP synthase peripheral stalk-membrane subunit b)
- ATP5PO (ATP synthase peripheral stalk subunit OSCP)
- ATPAF1 (ATP synthase mitochondrial F1 complex assembly factor 1)
- ATPAF2 (ATP synthase mitochondrial F1 complex assembly factor 2)
- BAZ1B (bromodomain adjacent to zinc finger domain 1B)
- BCL7B (BAF chromatin remodeling complex subunit BCL7B)
- BECN1 (beclin 1)
- BRD4 (bromodomain containing 4)
- BTK (Bruton tyrosine kinase)
- BUD23 (BUD23 rRNA methyltransferase and ribosome maturation factor)
- CDKN1C (cyclin dependent kinase inhibitor 1C)
- CFL1 (cofilin 1)
- CHTF18 (chromosome transmission fidelity factor 18)
- CLASP1 (cytoplasmic linker associated protein 1)
- CLASP2 (cytoplasmic linker associated protein 2)
- CLDN1 (claudin 1)
- CLDN3 (claudin 3)
- CLDN4 (claudin 4)
- CLDN5 (claudin 5)
- CLIP2 (CAP-Gly domain containing linker protein 2)
- CLTC (clathrin heavy chain)
- CTNNB1 (catenin beta 1)
- DDX21 (DExD-box helicase 21)
- DEK (DEK proto-oncogene)
- DLD (dihydrolipoamide dehydrogenase)
- DLST (dihydrolipoamide S-succinyltransferase)
- DNAJC30 (DnaJ heat shock protein family (Hsp40) member C30)
- EIF2A (eukaryotic translation initiation factor 2A)
- EIF2AK3 (eukaryotic translation initiation factor 2 alpha kinase 3)
- EIF4H (eukaryotic translation initiation factor 4H)
- ELN (elastin)
- ERCC6 (ERCC excision repair 6, chromatin remodeling factor)
- FAS (Fas cell surface death receptor)
- FBLN2 (fibulin 2)
- FBLN5 (fibulin 5)
- FBN1 (fibrillin 1)
- FKBP6 (FKBP prolyl isomerase family member 6 (inactive))
- FZD9 (frizzled class receptor 9)
- GAPDH (glyceraldehyde-3-phosphate dehydrogenase)
- GRB2 (growth factor receptor bound protein 2)
- GRIP1 (glutamate receptor interacting protein 1)
- GTF2I (general transcription factor IIi)
- GTF2IRD1 (GTF2I repeat domain containing 1)
- H2AX (H2A.X variant histone)
- HDAC2 (histone deacetylase 2)
- HDAC3 (histone deacetylase 3)
- HDAC6 (histone deacetylase 6)
- HMGA1 (high mobility group AT-hook 1)
- HOXC8 (homeobox C8)
- HSPA2 (heat shock protein family A (Hsp70) member 2)
- LAT2 (linker for activation of T cells family member 2)
- LIMK1 (LIM domain kinase 1)
- MAPK3 (mitogen-activated protein kinase 3)
- METTL27 (methyltransferase like 27)
- MLXIPL (MLX interacting protein like)
- MT-ATP6 (mitochondrially encoded ATP synthase 6)
- MT-ATP8 (mitochondrially encoded ATP synthase 8)
- MVB12A (multivesicular body subunit 12A)
- MYBBP1A (MYB binding protein 1a)
- MYC (MYC proto-oncogene, bHLH transcription factor)
- MYO1C (myosin IC)
- NRG1 (neuregulin 1)
- NUP62 (nucleoporin 62)
- OGDH (oxoglutarate dehydrogenase)
- PCNA (proliferating cell nuclear antigen)
- PKLR (pyruvate kinase L/R)
- PRKG1 (protein kinase cGMP-dependent 1)
- RB1 (RB transcriptional corepressor 1)
- RFC2 (replication factor C subunit 2)
- RFC5 (replication factor C subunit 5)
- SF3B1 (splicing factor 3b subunit 1)
- SMARCA5 (SNF2 related chromatin remodeling ATPase 5)
- SNAP25 (synaptosome associated protein 25)
- SQSTM1 (sequestosome 1)
- STX1A (syntaxin 1A)
- TBL2 (transducin beta like 2)
- TMEM270 (transmembrane protein 270)
- TRIM50 (tripartite motif containing 50)
- TSG101 (tumor susceptibility 101)
- UBE2E1 (ubiquitin conjugating enzyme E2 E1)
- UBE2E3 (ubiquitin conjugating enzyme E2 E3)
- UBE2L6 (ubiquitin conjugating enzyme E2 L6)
- UBIAD1 (UbiA prenyltransferase domain containing 1)
- ULK1 (unc-51 like autophagy activating kinase 1)
- USF1 (upstream transcription factor 1)
- VAMP2 (vesicle associated membrane protein 2)
- VPS28 (VPS28 subunit of ESCRT-I)
- VPS37A (VPS37A subunit of ESCRT-I)
- VPS37B (VPS37B subunit of ESCRT-I)
- VPS37C (VPS37C subunit of ESCRT-I)
- VPS37D (VPS37D subunit of ESCRT-I)
- VPS9D1 (VPS9 domain containing 1)
- WNT2 (Wnt family member 2)

Link: https://www.wikipathways.org/pathways/WP4932.html
